megalencephaly-polymicrogyria-polydactyly-hydrocephalus syndrome 3
Homo sapiens, GenCC gene-disease validity submissions

Identifier: MONDO:0014408

Genes (1):
- CCND2 (cyclin D2): definitive (autosomal dominant, Ambry Genetics); definitive (autosomal dominant, ClinGen) PMID:24705253 PMID:28941273; strong (autosomal dominant, Genomics England PanelApp); strong (autosomal dominant, Labcorp Genetics (formerly Invitae)) PMID:24705253; 1 more
